Set: voltage-gated cation channel activity (GO:0022843)
Species: Caenorhabditis elegans
Database: WormEnrichr library GO Molecular Function AutoRIF Predicted zscore
Set type: genes predicted for the term from their co-expression with genes already linked to it

Genes (200):
aat-5, abts-3, acy-2, aex-3, aexr-3, amt-3, apt-9, arcp-1, bug-1, C03H5.6, C26D10.6, cab-1, cah-6, cal-4, camt-1, ccb-1, cdka-1, cest-19, cha-1, cho-1, ckr-1, ckr-2, cla-1, clh-2, clip-1,
cpna-5, daf-37, daf-5, dgk-1, dgk-3, dgk-5, DH11.5, dmsr-1, dmsr-8, dop-1, dop-2, dop-5, drn-1, dyn-1, eat-4, egl-10, egl-2, egl-21, egl-8, exp-2, F10E7.9, F19C6.3, F20A1.4, F20D6.8, F21D12.3,
F28E10.1, F32B5.7, F54C9.7, F54G2.1, flp-1, flp-9, frm-3, frm-8, frpr-9, gar-1, gar-2, gbb-1, gbb-2, glb-24, glb-25, glc-3, glr-1, glr-5, gnrr-4, gpa-7, gpcp-1, gpr-158, H10E21.5, H11E01.3, ida-1,
ilcr-1, inx-1, jip-1, jnk-1, K02F2.5, K05F1.6, K09E4.4, kcc-2, kcnl-1, kcnl-3, kin-1, klp-4, kvs-3, lec-3, lev-10, lgc-39, lgc-56, lgc-58, lge-1, lim-9, lin-14, lron-5, madd-4, marc-5, mec-1,
mec-18, mec-7, mec-9, mfsd-6, mgl-2, mgl-3, mpz-1, nca-2, ncx-4, nep-11, nep-21, nep-26, nlp-14, nlp-99, npr-16, npr-18, npr-2, npr-3, npr-7, nrsn-1, nrx-1, nssp-70, olrn-1, pde-1, pde-4,
pdf-1, pdfr-1, pgal-1, pghm-1, pitp-1, plc-1, pll-1, prhg-1, ptl-1, qui-1, rab-3, rbf-1, rga-6, rgs-6, rhgf-1, rimb-1, rpy-1, sad-1, sbt-1, scd-2, seb-3, shl-1, sipa-1, slo-1, slo-2,
snet-1, snt-4, sol-1, srsy-2, sul-2, syd-1, T12A7.2, T28D6.5, tag-180, tax-6, tbc-16, tbc-8, tmc-1, tmem-132, tom-1, tpa-1, trk-1, trp-2, twk-17, twk-2, twk-39, twk-43, tyra-3, ubc-17, unc-1,
unc-10, unc-103, unc-104, unc-13, unc-14, unc-18, unc-2, unc-25, unc-31, unc-36, unc-41, unc-58, unc-64, unc-7, unc-77, unc-79, unc-80, unc-9, VM106R.1, W05F2.7, W05H12.1, Y73F8A.5, ZC581.9, ZK265.7, ZK721.3
